Organism: Mus musculus
Source: MSigDB 2026.2.Mm, Mammalian Phenotype Ontology

Members (9):
- Asah1 (N-acylsphingosine amidohydrolase 1)
- Chrna3 (cholinergic receptor, nicotinic, alpha polypeptide 3)
- Dst (dystonin)
- Hpse2 (heparanase 2)
- Htr3a (5-hydroxytryptamine (serotonin) receptor 3A)
- Kcnma1 (potassium large conductance calcium-activated channel, subfamily M, alpha member 1)
- Pi4k2a (phosphatidylinositol 4-kinase type 2 alpha)
- Tac1 (tachykinin 1)
- Trpv4 (transient receptor potential cation channel, subfamily V, member 4)

Set: MP_URINARY_INCONTINENCE
inability to control the urinary bladder excretory functions leading to involuntary urination
Exact source: MP:0003280
